Organism: Xenopus tropicalis
Source: Gene Ontology annotations
Aspect: biological process
Evidence codes: IBA biological aspect of ancestor

Genes annotated directly (1):
- hsd11b2 (hydroxysteroid (11-beta) dehydrogenase 2): involved in, IBA

Further genes annotated to more specific terms (9):
LOC116407844 cyp27a1 il17d cyp24a1 LOC100496967 LOC101731070 cyp27a1.3 cyp27c1 cyp11a1

GO term: glucocorticoid metabolic process
The chemical reactions and pathways involving glucocorticoids, hormonal C21 corticosteroids synthesized from cholesterol. Glucocorticoids act primarily on carbohydrate and protein metabolism, and have anti-inflammatory effects.
Identifier: GO:0008211
Synonyms: glucocorticoid metabolism; glucocorticosteroid metabolic process; glucocorticosteroid metabolism
Parent terms: is a steroid metabolic process
Child terms with annotated genes: glucocorticoid biosynthetic process (9); cortisol metabolic process (9)
